Organism: Homo sapiens
Source: Harmonizome dataset InterPro Predicted Protein Domain Annotations
Set type: protein domain
Association: protein-protein domain associations by sequence similarity to domain signatures
Measurement: association by computational motif search

Genes (10):
- TXNIP (thioredoxin interacting protein)
- ARRB1 (arrestin beta 1)
- ARRB2 (arrestin beta 2)
- ARRDC4 (arrestin domain containing 4)
- SAG (S-antigen visual arrestin)
- ARR3 (arrestin 3)
- ARRDC5 (arrestin domain containing 5)
- ARRDC1 (arrestin domain containing 1)
- ARRDC3 (arrestin domain containing 3)
- ARRDC2 (arrestin domain containing 2)

Gene list: Arrestin C-terminal-like domain
Link: https://www.ebi.ac.uk/interpro/entry/IPR011022
